Gene set: branched adult alae WBPhenotype:0000079
Species: Caenorhabditis elegans
Database: WormEnrichr library Phenotypes WormBase 2018
Set type: genes associated with a phenotype

Genes (11):
cuti-1, F29B9.5, hog-1, let-502, nhr-23, nhr-25, ptr-17, qua-1, ubc-9, wrt-4, Y49E10.4
